Organism: Homo sapiens
Source: Harmonizome dataset Sanger Dependency Map Cancer Cell Line Proteomics
Set type: cell line
Association: gene-cell line associations by differential expression of genes across cell lines
Measurement: protein expression by mass spectrometry

Higher abundance (99):
- CORO1A (coronin 1A)
- ACTR5 (actin related protein 5)
- RFTN1 (raftlin, lipid raft linker 1)
- CASP7 (caspase 7)
- TAP2 (transporter 2, ATP binding cassette subfamily B member)
- TM7SF3 (transmembrane 7 superfamily member 3)
- PRDM10 (PR/SET domain 10)
- NFKB2 (nuclear factor kappa B subunit 2)
- MAP4K1 (mitogen-activated protein kinase kinase kinase kinase 1)
- TUB (TUB bipartite transcription factor)
- HLA-E (major histocompatibility complex, class I, E)
- TAPBP (TAP binding protein)
- PSMB10 (proteasome 20S subunit beta 10)
- BAX (BCL2 associated X, apoptosis regulator)
- ARPC4 (actin related protein 2/3 complex subunit 4)
- PTPN6 (protein tyrosine phosphatase non-receptor type 6)
- ACTR2 (actin related protein 2)
- NFKB1 (nuclear factor kappa B subunit 1)
- MX1 (MX dynamin like GTPase 1)
- HLA-G (major histocompatibility complex, class I, G)
- PALLD (palladin, cytoskeletal associated protein)
- HLA-DQB1 (major histocompatibility complex, class II, DQ beta 1)
- LSM6 (LSM6 homolog, U6 small nuclear RNA and mRNA degradation associated)
- ISG15 (ISG15 ubiquitin like modifier)
- ARPC3 (actin related protein 2/3 complex subunit 3)
- SPATA16 (spermatogenesis associated 16)
- AGPAT5 (1-acylglycerol-3-phosphate O-acyltransferase 5)
- CMTR1 (cap methyltransferase 1)
- EBI3 (Epstein-Barr virus induced 3)
- TAP1 (transporter 1, ATP binding cassette subfamily B member)
- SERPINB9 (serpin family B member 9)
- PSMB8 (proteasome 20S subunit beta 8)
- ZNF101 (zinc finger protein 101)
- ARPC2 (actin related protein 2/3 complex subunit 2)
- ISG20 (interferon stimulated exonuclease gene 20)
- NEK9 (NIMA related kinase 9)
- SP100 (SP100 nuclear body protein)
- TREX1 (three prime repair exonuclease 1)
- ACTA1 (actin alpha 1, skeletal muscle)
- RAC2 (Rac family small GTPase 2)
- IFI44 (interferon induced protein 44)
- NPR2 (natriuretic peptide receptor 2)
- IRF9 (interferon regulatory factor 9)
- SYNPO (synaptopodin)
- PPP6R1 (protein phosphatase 6 regulatory subunit 1)
- BID (BH3 interacting domain death agonist)
- MOB3A (MOB kinase activator 3A)
- ACTR3 (actin related protein 3)
- HLA-B (major histocompatibility complex, class I, B)
- MCM5 (minichromosome maintenance complex component 5)
- LRCH3 (leucine rich repeats and calponin homology domain containing 3)
- UBE2L6 (ubiquitin conjugating enzyme E2 L6)
- TRIM21 (tripartite motif containing 21)
- PSMB9 (proteasome 20S subunit beta 9)
- IFI35 (interferon induced protein 35)
- CSK (C-terminal Src kinase)
- IFIT3 (interferon induced protein with tetratricopeptide repeats 3)
- MEF2B (myocyte enhancer factor 2B)
- SNX11 (sorting nexin 11)
- TMSB4X (thymosin beta 4 X-linked)
- CCDC50 (coiled-coil domain containing 50)
- ARPC5 (actin related protein 2/3 complex subunit 5)
- RASAL3 (RAS protein activator like 3)
- CAPZB (capping actin protein of muscle Z-line subunit beta)
- KCP (kielin cysteine rich BMP regulator)
- FLOT2 (flotillin 2)
- SNRPE (small nuclear ribonucleoprotein polypeptide E)
- FNBP1 (formin binding protein 1)
- UNC119 (unc-119 lipid binding chaperone)
- BACC1 (BPTF associated chromatin complex component 1)
- ALOX5AP (arachidonate 5-lipoxygenase activating protein)
- ALDH7A1 (aldehyde dehydrogenase 7 family member A1)
- EIF2AK2 (eukaryotic translation initiation factor 2 alpha kinase 2)
- HLA-A (major histocompatibility complex, class I, A)
- PSME2 (proteasome activator subunit 2)
- RHOG (ras homolog family member G)
- TEX2 (testis expressed 2)
- PSME1 (proteasome activator subunit 1)
- ACTBL2 (actin beta like 2)
- PIP4K2A (phosphatidylinositol-5-phosphate 4-kinase type 2 alpha)
- UBA7 (ubiquitin like modifier activating enzyme 7)
- ARPC1B (actin related protein 2/3 complex subunit 1B)
- NR3C1 (nuclear receptor subfamily 3 group C member 1)
- LAP3 (leucine aminopeptidase 3)
- HLA-DQA1 (major histocompatibility complex, class II, DQ alpha 1)
- PFN1 (profilin 1)
- RHOA (ras homolog family member A)
- NMI (N-myc and STAT interactor)
- CAPZA1 (capping actin protein of muscle Z-line subunit alpha 1)
- CHMP4A (charged multivesicular body protein 4A)
- RAB8B (RAB8B, member RAS oncogene family)
- VASP (vasodilator stimulated phosphoprotein)
- STAT1 (signal transducer and activator of transcription 1)
- CEPT1 (choline/ethanolamine phosphotransferase 1)
- SRI (sorcin)
- CD40 (CD40 molecule)
- FAS (Fas cell surface death receptor)
- FDPS (farnesyl diphosphate synthase)
- ANXA6 (annexin A6)

Lower abundance (97):
MAF1, KPNA2, MBTD1, ARRDC1, PPT1, CTSD, NOL3, DPY19L1, MZT2B, NPC2, ITGB1, RRBP1, RAD18, CORO1B, KRT85, CHAC2, GNA11, CLMN, CCDC102A, PARS2, SDC1, HDIP1, THUMPD3, WDR47, CEP250,
ACYP2, RCN2, ARL2BP, POMP, DHODH, FBXO2, GOLGA4, NUDT16L1, RWDD4, CDH1, BRD8, WDR54, ATP6AP2, PLEKHA5, STUB1, ATP2B4, DVL2, RHEB, TMBIM6, ARG2, GLMN, EGLN1, CKAP2, ATP6V0A1, SPNS1,
ECI2, PCDH7, RCOR1, MED8, SPR, BICD2, MUL1, PSMB5, CTNND1, LYSMD1, ANKRD17, CTTN, SLC25A40, MACROD1, POLR2K, SHCBP1, LIN7C, SAMD4B, CEND1, ACTR6, BCAM, LARP4, CENPH, JADE2, PDZD11,
DDAH2, PCYOX1, KPNA7, FAM168A, CHD7, ITK, HPS6, LRRC59, ORC6, YME1L1, GPT2, AHNAK, ZDHHC20, OCIAD2, ZNF48, DBN1, CRIPT, ANK2, CDCA3, RAB23, RAB34, PKN2

Gene set: HC-1
cell line derived from Other Blood Cancers Tumour (Cell Model Passports, SIDM01073)
Link: https://cellmodelpassports.sanger.ac.uk/passports/SIDM01073
